# ITGA2

Organism: Homo sapiens
Source: Harmonizome dataset MSigDB Cancer Gene Co-expression Modules
Set type: co-expressed gene
Association: gene-gene associations by co-expression of genes across collections of microarray samples
Measurement: gene expression by microarray or RNA-seq

integrin, alpha 2 (CD49B, alpha 2 subunit of VLA-2 receptor). This gene encodes the alpha subunit of a transmembrane receptor for collagens and related proteins. The encoded protein forms a heterodimer with a beta subunit and mediates the adhesion of platelets and other cell types to the extracellular matrix. Loss of the encoded protein is associated with bleeding disorder platelet-type 9. Antibodies against this protein are found in several immune disorders, including neonatal alloimmune thrombocytopenia. This gene is located adjacent to a related alpha subunit gene. Alternative splicing results in multiple transcript variants. [provided by RefSeq, Aug 2012] (NCBI Entrez Gene Database, 3673)

Genes (57):
ADAMTSL3, APOBEC1, CADM4, CD8A, CDC73, CLCN3, COL14A1, COL19A1, COL8A1, CXCL5, DBT, DMD, DNAJC22, EXOC4, EYA1, FAM153B, FBXL4, GLRA3, GPR171, GUCY2F, HEPH, IFNA10, IFNA2, IFNA8, IL7,
ITGA2, KRT2, KRT34, LDB3, LGI1, LORICRIN, MAP2, NHEJ1, NPFF, NR3C2, OPCML, PART1, PHOX2B, PSG1, PTPN20, PTPRB, RAD51D, RREB1, SERPINA4, SLC15A1, SLC4A8, SLC6A2, SPA17, ST8SIA1, STAC,
SUPT3H, TANC2, TLL1, TTTY1, VSTM4, ZNF132, ZSCAN26

Link: http://www.broadinstitute.org/gsea/msigdb/cards/MORF_ITGA2
